GO term: oxidoreductase activity, acting on the CH-NH2 group of donors, NAD or NADP as acceptor
Species: Saccharomyces cerevisiae S288C
Database: Gene Ontology annotations
Description: Catalysis of an oxidation-reduction (redox) reaction in which a CH-NH2 group acts as a hydrogen or electron donor and reduces NAD+ or NADP.
Identifier: GO:0016639
Parent terms: is a oxidoreductase activity, acting on the CH-NH2 group of donors
Child terms with annotated genes: amino-acid dehydrogenase [NAD(P)+] activity (3)
Aspect: molecular function
Evidence codes: IEA electronic annotation

Genes annotated directly (3):
- GDH3 (glutamate dehydrogenase (NADP(+)) GDH3): enables, IEA
- GDH1 (glutamate dehydrogenase (NADP(+)) GDH1): enables, IEA
- GLT1 (glutamate synthase (NADH)): enables, IEA

Further genes annotated to more specific terms (1):
- GDH2 (glutamate dehydrogenase (NAD(+)))
